Organism: Drosophila melanogaster
Source: Alliance of Genome Resources disease annotations
Evidence codes: IEA electronic annotation

Associated genes (1):
- CG14507 (uncharacterized protein): implicated via orthology, IEA based on PLA2G5 (Hsa)

Disease: familial benign fleck retina
A retinal disease characterized by a striking pattern of diffuse, yellow-white, fleck-like lesions extending to the far periphery of the retina but with no apparent visual or electrophysiologic deficits that has material basis in homozygous or compound heterozygous mutation in the PLA2G5 gene on chromosome 1p36.13.
Identifier: DOID:0111677
Synonyms: FAMILIAL BENIGN FLECKED RETINA; FRFB; PLA2G5-RELATED DISORDERS
Parent terms: is a autosomal recessive disease; is a retinal disease; is a Hereditary Eye Diseases
